Organism: Homo sapiens
Source: ChEA3, ARCHS4 co-expression library
Content: the 300 genes whose expression follows the factor's most closely across public RNA-seq samples

Co-expressed genes (300):
GEMIN6, ZNF556, CA5A, FAM221A, ZBTB8B, ZNF506, SLC35E3, HCAR1, TLCD2, ZNF793, ZBTB8A, ZNF554, NPFFR1, TCF23, TSLIG3C, ATP1A4, ZNF713, ZNF850, NMNAT1, ZNF8, TMEM266, RPS6KA5, ZNF665, HERC2P8, HERC2P5,
ATXN7L3, PSPN, IZUMO2, ZNF891, UPF1, OLA1P2, CNKSR3, LRRC57, C5AR2, AP4S1, ZNF70, ZNF674, MORN3, TMEM105, NFE2L1, ZNF716, TRIM72, TCEANC2, GANAB, TRIM73, NUCB1, MINK1, ZNF527, U2AF2, ZKSCAN3,
OPHN1, OR7D2, ZNF774, ACBD7, MPV17L, GTF2IRD2, XKR9, ARF3, ZBTB3, TERB1, ZNF320, MTFMT, CEACAM22P, SPC25, CNR2, TAOK2, GNB1, BCAS4, NELFB, KIR3DX1, SZRD1, PCDHB1, CHMP4B, INPPL1, ZNF283,
BAG6, ZNF383, DAND5, MRPS17P1, TRAF7, PKD1L2, MGAT4C, RASGRP3, APH1A, BLTP2, NOP9, PRR19, ISY1-RAB43, RAB35, NSRP1, CDC42BPB, IDO2, ORC4, PPP1R9B, MPLKIP, AKT1, SLC25A45, ZNF969P, CENPB, PDE4C,
HDGF, NACC1, MGAT4B, SEC61A1, DLEU1, SDF4, ZNF431, ORC6, MCF2L2, RAB1B, FLII, PBX2, IGHD1-1, IGHD1-14, IGHD1-20, IGHD1-26, IGHD1-7, IGHD1OR15-1A, IGHD1OR15-1B, IGHD2-21, IGHD4-11, IGHD4-17, IGHD4-23, IGHD4-4, IGHD4OR15-4A,
IGHD4OR15-4B, IGHD5-12, IGHD5-18, IGHD5-24, IGHD5-5, IGHD5OR15-5A, IGHD5OR15-5B, IGHD6-13, IGHD6-19, IGHD6-25, IGHD6-6, IGHD7-27, IGHVIII-22-2, TRBD1, TRDD1, TRDD2, TRDD3, NMTRS-TGA3-1, TRIM60P10Y, ZNF382, DNAJC5, ELOCP4, IHO1, ZNF90, TMEM192,
HDLBP, BNIP3P37, IGHD3OR15-3A, IGHD3OR15-3B, TSPY21P, ELOCP13, SLC26A8, YKT6, KRTAP5-14P, GLB1L3, ZNF829, ZBTB25, PTPA, RDH13, FAM153CP, YWHAEP2, ZNF490, ZNF26, OLA1P3, ZNF791, CENPK, PPP6R1, SH3BP5L, CIC, EBPL,
MTND3P3, TSPY16P, CCNB3P1, WDR1, GRINA, FAM120A, IGHD2OR15-2A, IGHD2OR15-2B, RHBG, ZNF843, PRKACA, FAM168B, CATSPERG, MOGAT3, PGBD4, PRPF19, KCTD19, GNB2, LASP1, PDCD6IPP2, GABPB2, ELOCP9, XPNPEP3, TLN1, PRKCSH,
CDY8P, METTL2B, MYH9, CCDC122, SLC25A16, KCNG4, NANOG, LAMP1, P2RX5-TAX1BP3, NUGGC, PRRC2A, P4HB, KDM5C, KIF6, RAD23B, PPP5D1P, ZNF273, SH2D3A, TMEM259, CMC2, EIF4G1, USP5, INTS1, CCDC150, ZNF785,
PTGR2, TFE3, SPIRE2, MTND4P30, SLC52A1, MTND3P20, MOGS, SLC9A4, CHAF1B, AAMDC, CA5B, SMG5, ADGRD2, BNIP3P28, HINFP, AMD1P4, SLC36A3, PLXNB2, CAPNS1, TMEM68, PDE11A, LINC02210, MILR1, DVL1, SPACA6,
USHBP1, ZNF321P, MFN2, PLEKHM2, LYRM4, PNPLA6, LRRD1, SLC36A2, LRRC36, ELOCP33, TSLIG1, SBF1, PLEKHD1, NEK5, RPAIN, TBC1D9B, RNFT2, ASB18, LRRC59, MKRN9P, ERF, SNRNP70, TSPAN10, HNRNPL, DMC1,
SREBF2, ANKS4B, EEF2, ALG14, SCAF1, DGCR2, CHPF2, ZNF726, ZNF90P3, ZNF101, ZDHHC24, IGKV2D-36, OPA3, CEP76, ZNF675, ARMC10, RAB5C, PCNX3, PPP1R12C, EFCAB11, SKA1, ABHD1, MANSC1, EFCAB12, PLA2G4C

Transcription factor: ZNF567 (zinc finger protein 567)
